Organism: Danio rerio
Source: Gene Ontology annotations
Aspect: biological process
Evidence codes: IMP mutant phenotype

Genes annotated directly (3):
- gdf6a (growth differentiation factor 6a): acts upstream of or within, IMP PMID:24681822
- insm1a (INSM transcriptional repressor 1a): acts upstream of or within, IMP PMID:23747542
- pax6a (paired box 6a): involved in, IMP PMID:20152834

Further genes annotated to more specific terms (12):
- cacna2d4a (calcium voltage-gated channel auxiliary subunit alpha2delta 4a)
- cacna2d4b (calcium voltage-gated channel auxiliary subunit alpha2delta 4b)
- chd7 (chromodomain helicase DNA binding protein 7)
- eys (EGF-like photoreceptor maintenance factor)
- med24 (mediator complex subunit 24)
- med27 (mediator complex subunit 27)
- synj1 (synaptojanin 1)
- tbx2b (T-box transcription factor 2b)
- toporsa (topoisomerase I binding, arginine/serine-rich a)
- ttll11 (tubulin tyrosine ligase-like family, member 11)
- ush1c (Usher syndrome 1C)
- ush2a (Usher syndrome 2A (autosomal recessive, mild))

GO term: retinal cone cell differentiation
The process in which a relatively unspecialized cell acquires the specialized features of a retinal cone cell.
Identifier: GO:0042670
Parent terms: is a camera-type eye photoreceptor cell differentiation
Child terms with annotated genes: retinal cone cell development (12); retinal cone cell fate commitment (2)
